Sphingolipidosis
Homo sapiens, Enrichr library Rare Diseases AutoRIF ARCHS4 Predictions

Set type: genes associated with a disease
Resource: https://amp.pharm.mssm.edu/geneshot/

Genes (200):
PIK3R5, CMKLR1, PLAUR, CYP1B1, CTSZ, DRAM1, FOLR2, HEXA, STAB1, MSC, SIGLEC9, C1QC, CCR1, ACP5, CEBPB, OSGIN1, ACP2, TYMP, LILRB5, VSIG4, SLC2A6, GAA, BCL3, TCIRG1, PFKFB3,
MAP2K3, PLEKHO2, AMDHD2, KIAA0930, TICAM1, IFNGR2, TYROBP, SLC15A3, PPIF, CYFIP1, CYBB, CD163, OGFR, TSPAN4, RAB7B, LILRB2, VAC14, TRPM2, SPI1, CCRL2, FLVCR2, ADA2, TPCN1, GNS, FTL,
CTSD, SBNO2, NPC2, ABHD12, ARHGEF11, FAM20C, SLC49A3, GRN, C5AR1, TMBIM1, CHMP4B, LILRB4, ICAM1, CREG1, PLXND1, LGALS9, GRINA, TMEM127, NFKBIE, SIGLEC1, PILRA, IL1RN, TNFSF13, SPHK1, SDF4,
LHFPL2, SLC8B1, MAPKAPK2, LGMN, TREM2, CLCN7, SCPEP1, FTH1, HCK, ARHGAP31, UNC93B1, IRF5, RELB, GBA1, IL13RA1, CCR5, FUCA1, HK3, DPP7, RP11-295K3.1, MGAT1, MYO9B, LAMP1, ARAP1, FERMT3,
CTSH, SLC36A1, RNASE1, MS4A7, CD14, FPR3, TNIP1, SLC37A2, MS4A4A, TMEM51, CD63, RAPGEF1, ABCD1, NINJ1, RAB5C, TNFRSF1B, RAB20, PKD2L1, ASAH1, EMILIN2, CTSA, PRKCD, APOC1, MVP, SIRPA,
APOE, TLR2, PSAP, CAPG, HMOX1, WDR81, CTSB, ADORA2A, SRC, NPL, GRAMD1A, MMP19, NUCB1, C1QA, SLCO2B1, CH507-9B2.1, NFKB2, KCNK13, SLAMF8, FCGRT, PLA2G7, RNH1, CD68, OSCAR, SQOR,
CTSL, MOB3C, C3AR1, CXCL16, TPRA1, TBC1D2, PLD3, CXCL3, TPP1, PLEKHM2, ADAP2, METRNL, FURIN, CTSS, FCER1G, CD84, CD4, SPSB1, PI4K2A, PIM3, EHD1, IER3, MMP9, SQSTM1, CYP27A1,
CSF1R, TNFAIP2, MAN2B1, RNF19B, GPNMB, AMPD3, SLC43A2, CYBA, IFI30, TNFRSF14, LAPTM5, TOM1, PNPLA6, GM2A, LACTB, RASSF4, ZC3H12A, ANXA11, HEXB, GPX1, NR1H3, GPR84, NAGLU, TNS3, ENG
